IRF5 (interferon regulatory factor 5)
Homo sapiens, ChEA3 tissue library, adipose

Content: genes co-expressed with the factor in samples of this tissue

Co-expressed genes (300):
CD4 FERMT3 FCER1G ARRB2 C1QC KCNAB2 PARVG MS4A4A ITGB2 FOLR2 PLCB2 CD86 FPR3 CSF1R BTK RNASE6 LRRC25 C1orf162 CTSH CD300C SLC15A3 IFI30 CCR1 RENBP HK3
LSP1 NCF4 VAMP8 ACP5 CTSZ C1QA MAFB LILRB4 NRROS FUCA1 LAPTM5 TNFSF13 SYK SLAMF8 C1QB TIPE2 CPVL C2 TTYH2 CYTH4 PLEK CYP27A1 PLBD1 HLA-DRA PIK3R5
HCLS1 CMKLR1 FBP1 HLA-DPB1 ADA2 MS4A14 LILRB5 PILRA AIF1 C3AR1 CD53 CD74 CD180 CD68 HCK NPL MS4A6A MS4A7 CTSS HLA-DMB CD300LB DHRS9 GUSB SHTN1 HLA-DPA1
NCKAP1L CYBB LCP1 TREM2 HSPA7 RNASE1 ITGAX SLC7A7 TASL FCGR2B WAS SIGLEC1 PRSS36 PIK3AP1 CLEC10A NLRC4 EVL MYO7A HLA-DRB1 GGTA1P PPT1 GNA15 OXER1 PTAFR TRPC2
CD52 ST14 RNASET2 IL10RA TM6SF1 LGALS9 FCGR3A DPEP2 C5AR1 NAGK ARHGDIB RNF130 SIGLEC9 FTL RAB7B CD37 CD84 MKNK1 TNFAIP2 LILRB1 CD33 ARHGAP4 PLA2G7 LYZ CCL18
CYTH1 HAVCR2 TFEC PSTPIP1 FAM78A SIRPA ARHGAP30 CCR5 SPI1 ABCC5 FGR IGSF21 SLC37A2 FCER2 PTPN18 CRYBB1 IL18BP OSCAR HLA-DQB1 LY86 TNFSF8 SLCO2B1 GPSM3 CRIP1 TNFRSF1B
ITGAM IGSF6 SLC29A3 NFAM1 FCGRT SLC26A11 CD14 IGFLR1 SLAMF9 MSR1 SLAMF7 MYD88 MFNG CD1C ARHGAP27 TNFRSF11A DOK3 CD209 GPNMB MEIKIN VWA5A GFRA2 IL1RN CCRL2 DNASE2B
ADGRE4P AOAH BCL2A1 HSPA6 ACRBP CXCL16 CD300A DCSTAMP PTPN6 RIPK3 NCF2 NAGA OTULINL DOCK2 CLEC4A KCNJ5-AS1 ARHGAP45 LIPA LCP2 PDE6G TREML1 LILRB2 DEF6 THEMIS2 CD72
GPR183 TIFAB CALML4 IL4I1 LITAF MATK PTPRE MMP9 SDS ALOX5AP MPP1 TNFRSF14 ZMYND15 TYROBP IRF8 TM4SF19 FMNL1 TLR8 OCSTAMP FGD2 RGL2 GMFG TDRD6 RCSD1 TMEM150B
SIGLEC18P EVI2A C19orf38 KCNK13 TMEM86A WDFY4 PTPRO IQGAP2 DOK2 RAC2 DOCK3 HLA-F SASH3 CLU ADORA3 LPAR5 GRN NXF1 WDR91 EVI2B MYO1F TMEM37 CD83 BLNK HVCN1
P2RX7 CD1B DENND1C GSAP ALOX5 HLA-DOA ATG16L2 MARCHF1 HLA-E TPP1 IL6R MACROH2A1 LGMN ITIH5 FLI1 CAB39 FKBP15 APOBR APOC4-APOC2 EHD4 SELPLG GSN RNF135 PPM1M ARL11
AC011515.2 KIAA0930 RPS6KA1 CFP DENND4B LILRB3 ARRDC2 TLR5 NCEH1 USF2 CMTM3 GM2A NAPSB CD300LF SEMA3G ZDHHC18 S100Z MT-CO1 CHKB IKBKB M1AP EMILIN2 LYN CREG1 LGALS3
